Organism: Caenorhabditis elegans
Source: WormEnrichr library GO Molecular Function 2018
Set type: genes annotated to a Gene Ontology molecular function

Genes (11):
ZC443.1, C07D8.6, F53F1.3, ZK1290.5, F53F1.2, K07C5.2, C56G3.2, Y39G8B.1, C01G5.5, exc-15, Y39G8B.2

Set: alditol:NADP+ 1-oxidoreductase activity (GO:0004032)
